Organism: Mus musculus
Source: miEAA, GO Annotations indirect mature

microRNAs (2):
- mmu-miR-335-3p
- mmu-miR-692

microRNA set: response to external biotic stimulus (GO:0043207)
